Organism: Arabidopsis thaliana
Source: Gene Ontology annotations
Aspect: biological process
Evidence codes: IEP expression pattern

Genes annotated directly (4):
- CHI (chitinase): involved in, IEP PMID:12947053
- LUG (transcriptional corepressor LEUNIG): involved in, IEP PMID:18390806
- LUH (LEUNIG-like protein): involved in, IEP PMID:18390806
- SEU (SEUSS transcriptional co-regulator): involved in, IEP PMID:18390806

GO term: response to silver ion
Any process that results in a change in state or activity of a cell or an organism (in terms of movement, secretion, enzyme production, gene expression, etc.) as a result of a silver ion stimulus.
Identifier: GO:0010272
Parent terms: is a response to metal ion
